Organism: Mus musculus
Source: MSigDB 2026.2.Mm, Mammalian Phenotype Ontology

Members (101):
Stat1, Prkd2, Fas, Cd274, Ebag9, Pik3cg, Stat6, Tagln2, Tnfsf9, Stk4, Pdcd1lg2, Xcl1, Pvrig, Tnfsf14, Itgb2, Cd302, Ifngr1, Inpp5d, Prf1, Stx11, Il20rb, Il2, Tnfrsf9, Ifnar2, Tapbp,
Lmbr1l, Mbtps1, Mcl1, Rabggta, Il12b, B2m, Tnf, Unc13d, Ptprcap, Pla2g2d, Chrm1, Pnliprp2, Havcr2, Tpp2, Il21r, Lck, Ptprc, Cd3g, Ifngr2, Vav1, Ly75, Cimap2, Erap1, Rab27a, Il6,
Rras2, Rac2, G6pc2, Cd27, Lyst, Serpinb9, Pnp, Foxp3, Relb, Immp2l, H2-M3, Elf4, Psme2, Cd28, Il15, 1700016L21Rik, Ctsc, Bcl2l11, Gzmb, Lat2, Arl4d, Bbc3, Snrnp40, Cd8b1, Sh2d1a,
Ppp3cb, Tap1, Gzma, Tnfaip8l2, Bcl10, Agk, Bcl3, Ifng, Cd7, Hsh2d, Cd226, Itk, Tox, Rel, Fasl, Itgal, Batf3, Cd70, Card11, Irf8, Cd8a, Il23a, Tap2, Ifnar1, Psmb10,
Xcr1

Gene set: MP_ABNORMAL_CD8_POSITIVE_ALPHA_BETA_T_CELL_PHYSIOLOGY
any functional anomaly of the subset of T lymphocytes that express the CD8 marker on the cell surface
Exact source: MP:0004392
